# Macular Holes

Organism: Homo sapiens
Source: DisGeNET, all sources
Class: Disease or Syndrome

Score 0.1 to 0.3 (1):
HLA-A

Score below 0.1, mostly text-mined (41):
ALOX5AP, PLXNA2, VEGFA, GAST, GALNS, GFAP, IL6, TGFB2, PAGR1, CREB3L1, APOE, FAS, ERG, FGF2, GH1, CXCL1, TNC, IL17A, LRP5, NGF, PVR, RPE, CCL7, CXCL5, TCF21,
TGFB1, TNFSF10, CCL26, POSTN, CORO7, PIWIL4, MIRLET7B, MIR142, MIR15A, MIR19B1, MIR23A, MIR29A, MIR320A, MIR423, MIR451A, C20orf181

UMLS: C0024441
